Kinase: RIPK3 (receptor interacting serine/threonine kinase 3)
Organism: Homo sapiens
Source: KEA3, prePPI library
Content: binding partners predicted by PrePPI

Interacting proteins (419):
NEK4, CASP2, FES, ERBB3, IKBKB, BID, DDX5, MAP3K20, PRKG1, MAP2K5, OXSR1, PHLDA3, LIMK2, PRKCQ, IQGAP1, AMY1A, CASP8, WNK2, IRS2, CDC42BPA, STK17B, IRF3, BTK, LYN, PRKCE,
MYD88, EP300, CDK1, SIK1, RHOA, SIK3, TESK2, MYLK, NEK9, TRIB1, IRAK1, BASP1, MAP4K2, HIPK1, CAMKK1, NUAK2, TGFBR1, MAPK3, DCLK3, VIM, TP53, ITK, ATAD3A, CHUK, CHEK1,
MYO1B, SGK2, NIM1K, TAB2, AIF1L, BIRC2, STK35, PLK2, MAST2, CDC42BPG, GUCY2F, PRKACB, PKN3, AIFM1, CDC37, PRKCB, TRIB3, MKNK1, MAPK13, WNK4, CAMK2B, NONO, MAP3K2, NCSTN, CDK4,
IRAK4, ACTN4, RPL23, GNB2, TPM3, AURKC, CAMK1D, DNAJA1, STK11, NEK10, CASP8AP2, MAVS, PPP1CC, ESR1, RAC1, SLC25A3, RPS6KA4, STAT5A, FGD2, MYO18A, CTNND1, NFKB1, RPS6KA1, MYO1C, MARK2,
PRKD2, MAP3K4, NEK3, BUB1B, RUVBL2, VAV1, CDK2, PPP1R12A, MARK4, FAS, CDKN2C, UBC, DAPK2, CDKN2A, YWHAH, MAP3K21, TRIO, MYL6B, RPS6KB2, GNAI3, CSK, LGALS9, MAPKAPK5, SGK1, HIPK2,
LMTK1, HSPA1L, SOS1, ULK3, SPECC1L, ABL1, DEDD, PKN1, TPM1, VAV2, FADD, ACTG1, MAK, SGK3, SRC, MAP2K7, VAV3, SKIC8, ARHGEF18, PDGFRB, HNRNPH1, DAPK1, GRK2, KALRN, CAPZA1,
MAP3K3, SIK2, MAPK8, AXIN1, CCT2, VRK3, ATM, PML, CILK1, PRKDC, ITGB3BP, PTK6, DPF2, BMPR2, HSP90AA1, CDK10, HCK, CFLAR, RHOC, JAK1, MAP2K4, SPTAN1, UBB, TNFRSF1A, GRK5,
LILRB1, HSPA9, PRKAR2A, BRSK2, LIMK1, ROCK2, LRRK1, TRIB2, NEK6, STAT1, NGEF, B2M, YWHAZ, MYLK2, MAP4K5, STK40, ULK1, GSK3A, MAP3K1, MYH10, PIM2, PRKCD, TSSK4, MATK, NEK8,
STK17A, CCT7, RPS6KB1, LATS1, CD5, SLC25A5, CAMK2A, TIMM50, MAP3K10, TRIM28, MINK1, IKBKE, BAD, MAP3K13, CSNK2A1, MAPK8IP3, PRKCI, DDR2, YWHAQ, EGFR, MAPK6, RIPK1, EPHA4, DBN1, CAMK2G,
MAP3K14, CAMK2D, PSKH1, SNRK, GRB2, HSP90AB1, PTPRK, SQSTM1, GNG12, HADHA, SYK, GAK, ULK4, DCLK1, SRPK2, FLNA, RFX6, ARHGAP4, ACVR1B, JAK2, STAT3, ARRB2, ARHGEF6, TBK1, KSR2,
MAPK7, ULK2, TSSK6, PDPK1, MAP3K6, BIRC3, PTK7, KIT, EPRS1, TRAF5, SPEG, MAP3K8, PYGL, STIP1, EEF1D, FGR, STK36, MAPK1, CAD, FKBP5, BMX, MAP4K1, SCYL2, MAPK15, STK25,
PAK2, DCLK2, LRRK2, PTK2B, MPRIP, CAMKK2, APP, EEF1A2, RAI14, SCYL1, PLK3, TRAF1, EPHA1, CD28, CARD11, PRDX1, RUVBL1, OBSCN, ILK, GNB1, XIAP, RELA, PRKAA1, BTRC, SPTBN1,
CDK13, ABL2, ZDHHC17, PRKACA, CSF1R, MAP3K12, CORO1C, GRK4, TUBB, PRKCH, PLK1, PRKG2, PRKCZ, YWHAG, SFN, INPP5K, PRKD3, PHKG1, YWHAE, STK4, CDC42BPB, NEK11, PBK, CDKL2, LCK,
ROCK1, RIPK2, NRBP1, MYL12A, DAPK3, CIT, BRCA1, MAP3K11, YWHAB, MAP3K7, TSSK1B, ARHGEF11, IRAK2, CCT5, SMAD3, RPS6KA3, MLKL, TNK2, ARHGEF2, ZEB2, EPHB2, ZBP1, FKBP4, PPP1R9B, TRAF2,
MASTL, CAMK1, IKBKG, PRKCA, TUBB4A, PHKG2, PPP1CB, SCIN, STK32C, PSMD10, JAK3, CLTC, HSPA8, CASP3, LIMA1, TFG, TEC, MYO1D, CSNK1E, PLS3, MAST3, CHEK2, TICAM1, ARAF, PRKD1,
MAP3K5, BCL3, AKT1, MYL6, CASP10, HNRNPA1, CAPZB, MARK3, PLEKHG2, LATS2, MAPKAPK3, STK24, C1QBP, PSKH2, RIPK3, VDR, UBD, PDGFRA, DAXX, RPS27, ITSN1, DDX3X, FGD3, PGAM5, AURKA,
ZG16B, NFKBIA, ADRB2, GSK3B, MAPK9, TESK1, NUAK1, TRAF6, DEDD2, CASP1, HSPA5, AKT3, ERN2, MYO6, TUBB2B, PAK1, PRKACG, GNB4, ROR1
